GO term: plasma membrane bounded cell projection
Species: Danio rerio
Database: Gene Ontology annotations
Description: A prolongation or process extending from a cell and that is bounded by plasma membrane, e.g. a cilium, lamellipodium, or axon.
Identifier: GO:0120025
Parent terms: is a cell projection
Child terms with annotated genes: ruffle (54); uropod (3); cilium (301); lamellipodium (69); pseudopodium (2); cell projection membrane (92); bleb (2); muscle cell projection (2); neuron projection (480); glial cell projection (2); actin-based cell projection (92)
Aspect: cellular component
Further genes annotated only to more specific terms: 849
Evidence codes: IEA electronic annotation

Genes annotated directly: located in, IEA (25):
ppp1r9ala stx3a iqgap2 utrn inpp5ja inpp5e ift46 dmd inpp5jb apc eps8l2 drd5a anks4b drd1a ppp1r9bb kif9 ppp1r9a myo7ba ppp1r9alb ush1ga ush1gb ppp1r9ba smo vamp7 apc2
